Disease: Mesoaxial hand polydactyly
Species: Homo sapiens
Database: DisGeNET, all sources
UMLS: C4021606
Class: Anatomical Abnormality

Score 0.1 to 0.3 (6):
- GLI3 (GLI family zinc finger 3)
- HOXD13 (homeobox D13)
- TFAP2B (transcription factor AP-2 beta)
- MKKS (MKKS centrosomal shuttling protein)
- CPLANE1 (ciliogenesis and planar polarity effector complex subunit 1)
- BBS10 (Bardet-Biedl syndrome 10)
